Compound: WAY-616175
Species: Homo sapiens
Database: Probes & Drugs

Targets (4):
- ALDH1A1 (aldehyde dehydrogenase 1 family member A1): biochemical pActivity 4.4
- KMT2A (lysine methyltransferase 2A): biochemical pActivity 4.4
- MAPT (microtubule associated protein tau): biochemical pActivity 5.8
- MEN1 (menin 1): biochemical pActivity 4.4
